Human rhinovirus B35 1B
Homo sapiens, Enrichr library Virus-Host PPI P-HIPSTer 2020

Set type: human proteins that interact, or are predicted to interact, with a virus or viral protein
Resource: http://phipster.org/

Genes (28):
APP, BAG3, C4BPA, CD101, CD46, CD55, CD8A, CSMD3, CSNK2A1, ESR1, FN1, GRB2, ICAM1, LAMA2, NPM1, SELP, SFN, SRC, STAT1, SVEP1, TIMD4, VCAM1, YWHAB, YWHAE, YWHAG,
YWHAH, YWHAQ, YWHAZ
